ATP5MGL (Homo sapiens): relations recorded in curated interaction databases

ATP5MGL interacts with BRD3 (BioGRID) [PMID 30554943]; GATB (BioGRID) [PMID 33961781]; GFM2 (BioGRID) [PMID 33961781]; GTPBP10 (BioGRID) [PMID 33961781].
ATP5MGL is in a complex with ATP5F1A (IntAct) [PMID 14681455, 25938092, 26297831]; ATP5F1B (IntAct) [PMID 14681455, 25938092, 26297831]; ATP5F1C (IntAct) [PMID 14681455, 25938092, 26297831]; ATP5F1D (IntAct) [PMID 14681455, 25938092, 26297831]; ATP5F1E (IntAct) [PMID 14681455, 25938092, 26297831]; ATP5F1EP2 (IntAct) [PMID 14681455, 25938092, 26297831]; ATP5MC1 (IntAct) [PMID 14681455, 25938092, 26297831]; ATP5MC2 (IntAct) [PMID 14681455, 25938092, 26297831]; ATP5MC3 (IntAct) [PMID 14681455, 25938092, 26297831]; ATP5ME (IntAct) [PMID 14681455, 25938092, 26297831]; ATP5MF (IntAct) [PMID 14681455, 25938092, 26297831]; ATP5MG (IntAct) [PMID 14681455, 25938092, 26297831]; ATP5MJ (IntAct) [PMID 14681455, 25938092, 26297831]; ATP5MK (IntAct) [PMID 14681455, 25938092, 26297831]; ATP5PB (IntAct) [PMID 14681455, 25938092, 26297831]; ATP5PD (IntAct) [PMID 14681455, 25938092, 26297831]; ATP5PF (IntAct) [PMID 14681455, 25938092, 26297831]; ATP5PO (IntAct) [PMID 14681455, 25938092, 26297831]; MT-ATP6 (IntAct) [PMID 14681455, 25938092, 26297831]; MT-ATP8 (IntAct) [PMID 14681455, 25938092, 26297831].